Transcription factor: AFT2 (Aft2p)
Organism: Saccharomyces cerevisiae
Source: TFLink, small- and large-scale evidence

Targets (416):
GPX2, GPD1, APE1, BPT1, APA2, PHB1, GPX1, SOR1, PAU4, SPR1, SDL1, HMF1, ATP11, DSN1, RNR4, OPI10, RAD54, SOD1, ECI1, FES1, TOS4, RSE1, TIM21, SNX41, PRE6,
AHA1, SMC2, NNF2, PRE5, AAC1, LAM5, ZRT1, RTS3, SNO3, GPR1, GCR1, GRX4, ATP4, SOD2, SRN2, BMH1, FET3, BTN2, IRC19, OYE3, NMA2, IES3, BXI1, CTH1, QRI7,
HMLALPHA2, SIP5, PCL1, GLR1, CTM1, SER3, MET14, RCN2, QCR10, LDH1, PAU20, ARA2, GCV1, GTT2, SRV2, FIT1, CBF1, YPS6, HIS6, CUP1-2, YAP1, PHR1, UBC4, AFT2, HSP12,
HHF1, ELO1, RNR2, BER1, SIP1, BNA2, LSB3, DUN1, RTT109, IPT1, HOR7, MSH5, ATX1, INM2, TRX2, ARC35, GTS1, SIS1, MRX3, ISU2, PAU21, DEF1, NVJ1, SNO2, VMA4,
CUZ1, RKM5, AFG2, RIX7, ADD66, APM2, MET16, OXR1, TMA22, LOH1, FRE3, FRE1, CPR8, RFC3, NRG1, YPT6, PAU22, CYT1, LSM1, LSM5, PAU19, YOS1, PRB1, OLE1, PHM6,
DBR1, CPR6, TSA1, ECL1, SLM4, NUR1, OSH6, GEX1, AAD3, MED11, CPA1, IZH4, ALP1, MRPL44, SPE4, ECM33, ZIM17, VHS3, CRR1, RPN11, SEC28, ARN1, GID8, STI1, UME6,
BDP1, APM1, OCA1, CRP1, DSF1, RAM1, SNX3, UBX4, TSA2, FCY21, TRX3, DBF4, PHO89, PRM4, FAA1, MIC27, MOT3, FUN26, GLC8, COX4, FTR1, IGD1, HSP104, RAS2, GLO1,
MUB1, VPS30, CTA1, CUE5, SCS7, NFT1, MBF1, MRPS18, IZH1, COX23, FHN1, PAU13, LSB1, TFA1, AHP1, ECM4, TFB2, SDS23, BNI5, NCE103, GTR1, SIF2, SGS1, LGE1, WTM1,
MRT4, YRF1-1, ADI1, SBP1, RHO2, HER1, ENB1, TRX1, UBC8, IWR1, PAU15, YDJ1, ABF2, COX16, SEC17, FIT3, ICP55, FRE4, HHT1, AFT1, MCM22, UGP1, AQR1, DBP7, FTH1,
SWI1, CUP2, BNS1, MCR1, IMP2', FMP52, HIS3, SUE1, XBP1, NET1, PHD1, GRE3, YOX1, CMC1, ATG19, VIK1, APT2, CHZ1, RSN1, ARG80, PRY1, AIM17, HSP31, VID30, CUP1-1,
GCV2, RDI1, IMP2, IZH2, FET5, SPL2, TAF12, AGE2, GMH1, USE1, IGO1, SBA1, GFD1, SPO19, MIP1, ICT1, TRR2, DIN7, EDC2, RAD51, ARG4, CCC2, JIP4, ATG34, AVT7,
ASF1, CLC1, UGA2, TRA1, PAU18, SLK19, MRP8, SCP1, TDH1, TMC1, KTR3, GAD1, HFD1, FRE2, AAH1, KGD4, DOT5, SHP1, VPS27, GCY1, DMA1, UFE1, SOF1, RAD61, SMF3,
HCR1, PAU16, MRPL50, NNT1, AGP2, NCE101, CDC21, ADH7, UIP4, PAU1, RPN8, TPK2, ARN2, PHO5, SIC1, SCL1, ERJ5, GDH1, SDH1, DIA1, NIP7, PHO11, SMB1, TPS1, GTT1,
MXR2, YRF1-2, YPI1, SEC21, HMX1, ETR1, EXO84, MRPL4, FCF2, VMR1, MMT1, HUA1, LSO1, SNZ3, POL31, FIT2, CTT1, YRF1-8, ISU1, DRS2, OCT1, ARA1, PUP2, FLO11, SED5,
COT1, ZTA1, SIT1, ECM2, ENT2, DCS1, RRN5, SNZ2, SGO1, MDJ1, BMH2, OPY1, ZWF1, PSR1, SGN1, RNH203, GRE2, GLK1, PPH3, PRX1, MRS4, MAM33, FRE5, CAP1, PRP3,
YCK1, BFR1, AYR1, PLM2, ARC1, ARP2, VPH2, RCO1, PHO12, TIS11, VPS55, LSM3, OCH1, IME1, DPH1, HUB1, ZPS1, RRG7, GSH1, PEP4, PAU11, MTC1, CMK2, GIR2, GIP3,
FUI1, GRX1, NHP6B, MSR1, RSM19, SEC9, LYP1, RPN10, RHO5, CNN1, PEP8, YPS1, TAF8, PAU6, MSS1, SWI5
